branching involved in mammary gland duct morphogenesis
Macaca mulatta, Gene Ontology annotations

The process in which the branching structure of the mammary gland duct is generated and organized. The mammary gland is a large compound sebaceous gland that in female mammals is modified to secrete milk.

Identifier: GO:0060444
Synonyms: mammary gland branching morphogenesis
Parent terms: is a branching morphogenesis of an epithelial tube; part of mammary gland duct morphogenesis
Child terms with annotated genes: mammary gland branching involved in pregnancy (1)
Aspect: biological process
Evidence codes: IEA electronic annotation

Genes annotated directly (1):
- EPHA2 (EPH receptor A2): involved in, IEA

Further genes annotated to more specific terms (1):
- CSMD1 (CUB and Sushi multiple domains 1)
